Organism: Homo sapiens
Source: miEAA, NPInter mature

microRNAs (1):
hsa-miR-136-3p

microRNA set: RP11-158C21.3
